# negative regulation of chromosome condensation

Organism: Rattus norvegicus
Source: Gene Ontology annotations
Aspect: biological process
Evidence codes: ISO sequence orthology

Any process that stops, prevents or reduces the frequency, rate or extent of chromosome condensation.

Genes annotated directly (2):
- Ctps1 (CTP synthase 1): involved in, ISO
- Ep300 (EP300 lysine acetyltransferase): involved in, ISO

Further genes annotated to more specific terms (2):
Smarca5, Baz1b

Identifier: GO:1902340
Synonyms: down regulation of chromosome condensation; down regulation of eukaryotic chromosome condensation; down regulation of nuclear chromosome condensation; down-regulation of chromosome condensation; down-regulation of eukaryotic chromosome condensation; down-regulation of nuclear chromosome condensation
Parent terms: is a regulation of chromosome condensation; is a negative regulation of chromosome organization
Regulates: negatively regulates chromosome condensation
Child terms with annotated genes: negative regulation of mitotic chromosome condensation (2)
